# maintenance of mitotic sister chromatid cohesion

Organism: Arabidopsis thaliana
Source: Gene Ontology annotations
Aspect: biological process
Evidence codes: IBA biological aspect of ancestor

The process in which the association between sister chromatids of a replicated chromosome is maintained as chromosomes condense, attach to the spindle in a bipolar orientation, and congress to the metaphase plate during a mitotic cell cycle.

Genes annotated directly (2):
- AT2G44580 (zinc ion binding protein): involved in, IBA
- AT5G51340 (Tetratricopeptide repeat (TPR)-like superfamily protein): involved in, IBA

Identifier: GO:0034088
Parent terms: is a maintenance of sister chromatid cohesion; part of mitotic sister chromatid cohesion
